Organism: Homo sapiens
Source: Enrichr library DisGeNET
Set type: genes associated with a disease
Resource: https://www.disgenet.org

Genes (80):
- CEBPB (CCAAT enhancer binding protein beta)
- CAST (calpastatin)
- ABCC2 (ATP binding cassette subfamily C member 2)
- B3GALT6 (beta-1,3-galactosyltransferase 6)
- POP1 (POP1 ribonuclease P/MRP subunit)
- ACVRL1 (activin A receptor like type 1)
- TNMD (tenomodulin)
- STAT4 (signal transducer and activator of transcription 4)
- ACE (angiotensin I converting enzyme)
- COX8A (cytochrome c oxidase subunit 8A)
- STAT3 (signal transducer and activator of transcription 3)
- CBS (cystathionine beta-synthase)
- CXCL8 (C-X-C motif chemokine ligand 8)
- DDX46 (DEAD-box helicase 46)
- MUC5B (mucin 5B, oligomeric mucus/gel-forming)
- COL5A1 (collagen type V alpha 1 chain)
- COL1A1 (collagen type I alpha 1 chain)
- S100A12 (S100 calcium binding protein A12)
- PKD1 (polycystin 1, transient receptor potential channel interacting)
- GORAB (golgin, RAB6 interacting)
- DHX16 (DEAH-box helicase 16)
- B4GALT7 (beta-1,4-galactosyltransferase 7)
- TPSAB1 (tryptase alpha/beta 1)
- PSS (Potocki-Shaffer syndrome)
- NOS3 (nitric oxide synthase 3)
- FOXP3 (forkhead box P3)
- BMPR2 (bone morphogenetic protein receptor type 2)
- PRDM5 (PR/SET domain 5)
- DDX21 (DExD-box helicase 21)
- LSM2 (LSM2 homolog, U6 small nuclear RNA and mRNA degradation associated)
- FBN2 (fibrillin 2)
- CX3CL1 (C-X3-C motif chemokine ligand 1)
- TNXB (tenascin XB)
- TNF (tumor necrosis factor)
- ADM (adrenomedullin)
- KLHL1 (kelch like family member 1)
- PLOD2 (procollagen-lysine,2-oxoglutarate 5-dioxygenase 2)
- POLR3A (RNA polymerase III subunit A)
- LOC102724560 (cystathionine beta-synthase like)
- COL1A2 (collagen type I alpha 2 chain)
- COL8A2 (collagen type VIII alpha 2 chain)
- CYP3A5 (cytochrome P450 family 3 subfamily A member 5)
- SLC39A13 (solute carrier family 39 member 13)
- TGFB1 (transforming growth factor beta 1)
- SNRNP70 (small nuclear ribonucleoprotein U1 subunit 70)
- SMAD3 (SMAD family member 3)
- COL9A2 (collagen type IX alpha 2 chain)
- CENPB (centromere protein B)
- MBP (myelin basic protein)
- LOX (lysyl oxidase)
- CYP3A4 (cytochrome P450 family 3 subfamily A member 4)
- SYCE1L (synaptonemal complex central element protein 1 like)
- BPIFB1 (BPI fold containing family B member 1)
- ABCC6 (ATP binding cassette subfamily C member 6)
- RNPC3 (RNA binding region (RNP1, RRM) containing 3)
- CD22 (CD22 molecule)
- PTPN22 (protein tyrosine phosphatase non-receptor type 22)
- ALDH18A1 (aldehyde dehydrogenase 18 family member A1)
- DNAH8 (dynein axonemal heavy chain 8)
- TGFBR2 (transforming growth factor beta receptor 2)
- TSSK2 (testis specific serine kinase 2)
- ABCB1 (ATP binding cassette subfamily B member 1)
- CD151 (CD151 molecule (Raph blood group))
- SRY (sex determining region Y)
- COL3A1 (collagen type III alpha 1 chain)
- FBN1 (fibrillin 1)
- C1R (complement C1r)
- SMUG1 (single-strand-selective monofunctional uracil-DNA glycosylase 1)
- CRP (C-reactive protein)
- GLB1 (galactosidase beta 1)
- EMILIN1 (elastin microfibril interfacer 1)
- ELN (elastin)
- TGFBR1 (transforming growth factor beta receptor 1)
- CRTAP (cartilage associated protein)
- MMRN1 (multimerin 1)
- RTCA (RNA 3'-terminal phosphate cyclase)
- MMP1 (matrix metallopeptidase 1)
- PLOD1 (procollagen-lysine,2-oxoglutarate 5-dioxygenase 1)
- SEMA6A (semaphorin 6A)
- ACTA2 (actin alpha 2, smooth muscle)

Gene list: Connective Tissue Diseases
